Organism: Caenorhabditis elegans
Source: Gene Ontology annotations
Aspect: biological process
Evidence codes: IBA biological aspect of ancestor

Genes annotated directly (1):
- dct-1 (NIP3 homolog): involved in, IBA

GO term: mitochondrial fragmentation involved in apoptotic process
The change in the morphology of the mitochondria in an apoptotic cell from a highly branched network to a fragmented vesicular form.
Identifier: GO:0043653
Parent terms: is a apoptotic mitochondrial changes
